Organism: Homo sapiens
Source: Rat Genome Database disease ontology annotations
Evidence codes: IAGP association of genotype and phenotype; ISS sequence or structural similarity

Genes annotated directly (4):
- SMN1 (survival of motor neuron 1, telomeric): IAGP from ClinVar; IAGP from OMIM; IAGP from ClinVar PMID:10205265; 6 more
- SPTAN1 (spectrin alpha, non-erythrocytic 1): IAGP from ClinVar PMID:25741868
- SMN2 (survival of motor neuron 2, centromeric): IAGP from ClinVar PMID:28460014; IAGP from ClinVar PMID:30788592
- VPS54 (VPS54 subunit of GARP complex): ISS from MouseDO

Disease: Werdnig-Hoffmann disease
A childhood spinal muscular atrophy that is a severe form and is characterized by muscle weakness onset from birth to six months of age, the inability to sit unassisted and that has material basis in a mutation or deletion in the telomeric copy of the SMN gene, known as SMN1, on chromosome 5q13.
Identifier: DOID:13137
Synonyms: acute spinal muscular atrophy; hereditary motor neuropathy proximal type I; HMN (hereditary motor neuropathy) proximal type I; infantile muscular atrophy; infantile spinal muscular atrophy; progressive muscular atrophy of infancy
Parent terms: is a childhood spinal muscular atrophy
